# KDM5A (lysine demethylase 5A) (part 1 of 3)

Organism: Homo sapiens
Source: TFLink, small- and large-scale evidence

Targets (8305):
A4GALT, AAAS, AADAT, AAGAB, AAK1, AAMDC, AAMP, AANAT, AAR2, AARS1, AARS2, AARSD1, AASDH, AASS, ABCA5, ABCB10, ABCB6, ABCB7, ABCB8, ABCB9, ABCC1, ABCC10, ABCC11, ABCC5, ABCD1,
ABCD3, ABCD4, ABCE1, ABCF1, ABCF2, ABCF3, ABCG5, ABHD1, ABHD10, ABHD11, ABHD12, ABHD13, ABHD14A, ABHD14A-ACY1, ABHD15, ABHD16A, ABHD17B, ABHD18, ABHD2, ABHD5, ABHD6, ABHD8, ABI1, ABITRAM, ABL1,
ABL2, ABLIM2, ABRA, ABRACL, ABRAXAS2, ABT1, ABTB2, ACACA, ACAD10, ACAD11, ACAD8, ACAD9, ACADM, ACADSB, ACADVL, ACAP1, ACAP2, ACAT2, ACBD3, ACBD4, ACBD5, ACBD6, ACBD7, ACD, ACIN1,
ACKR2, ACLY, ACO2, ACOT13, ACOT2, ACOT7, ACOT8, ACOX1, ACOX3, ACP1, ACP2, ACP6, ACSF3, ACSS2, ACTB, ACTL6A, ACTMAP, ACTN3, ACTR10, ACTR1A, ACTR1B, ACTR2, ACTR5, ACTR6, ACTR8,
ACVR1, ACVR1B, ACYP1, ACYP2, ADAM11, ADAM15, ADAM17, ADAM22, ADAM9, ADAMTS10, ADAMTS15, ADAMTS17, ADAMTS6, ADAP1, ADAP2, ADAR, ADAT1, ADAT2, ADAT3, ADCK1, ADCK2, ADCK5, ADCY5, ADCY6, ADD1,
ADGRD1, ADGRE3, ADGRF3, ADGRF4, ADGRL3, ADGRV1, ADH1B, ADH5, ADHFE1, ADI1, ADIPOR1, ADIPOR2, ADK, ADNP, ADNP2, ADO, ADORA2A, ADORA2B, ADPGK, ADPRHL1, ADPRM, ADPRS, ADRA1D, ADRM1, ADSL,
ADSS2, AEN, AFF4, AFG1L, AFG2A, AFG2B, AFG3L2, AFMID, AFTPH, AGA, AGAP1, AGBL3, AGBL5, AGFG1, AGFG2, AGGF1, AGK, AGL, AGO2, AGO3, AGPAT3, AGPAT5, AGPS, AHCTF1, AHCY,
AHCYL1, AHCYL2, AHDC1, AHI1, AHNAK, AHSA1, AHSA2P, AIDA, AIFM1, AIG1, AIMP1, AIMP2, AIP, AIRIM, AJM1, AJUBA, AK1, AK2, AK6, AK9, AKAP1, AKAP10, AKAP11, AKAP17A, AKAP3,
AKAP5, AKAP8, AKAP8L, AKAP9, AKIRIN2, AKR1D1, AKR7A2, AKT1, AKT1S1, AKT2, ALAD, ALDH16A1, ALDH18A1, ALDH1A2, ALDH3A2, ALDH6A1, ALDH7A1, ALDH9A1, ALDOA, ALG1, ALG10, ALG10B, ALG11, ALG12, ALG13,
ALG14, ALG2, ALG3, ALG5, ALG6, ALG8, ALG9, ALKBH1, ALKBH2, ALKBH3, ALKBH4, ALKBH5, ALKBH6, ALKBH7, ALKBH8, ALOX12B, ALOXE3, ALS2, ALYREF, AMACR, AMBRA1, AMDHD1, AMDHD2, AMMECR1, AMMECR1L,
AMN1, AMPD2, AMPD3, AMZ2, ANAPC1, ANAPC10, ANAPC11, ANAPC13, ANAPC15, ANAPC16, ANAPC2, ANAPC4, ANAPC5, ANAPC7, ANGEL2, ANKEF1, ANKFY1, ANKHD1, ANKHD1-EIF4EBP3, ANKIB1, ANKLE2, ANKRA2, ANKRD10, ANKRD11, ANKRD12,
ANKRD13A, ANKRD13B, ANKRD13C, ANKRD13C-DT, ANKRD13D, ANKRD16, ANKRD17, ANKRD18A, ANKRD23, ANKRD24, ANKRD26, ANKRD28, ANKRD36, ANKRD36B, ANKRD36C, ANKRD37, ANKRD39, ANKRD40, ANKRD42, ANKRD46, ANKRD49, ANKRD54, ANKS1A, ANKS3, ANKZF1,
ANLN, ANO2, ANO8, ANP32E, ANTKMT, ANTXR1, ANXA4, ANXA6, ANXA9, AOC2, AOPEP, AP1AR, AP1B1, AP1G1, AP1G2, AP1M1, AP1M2, AP1S1, AP1S2, AP2A1, AP2A2, AP2B1, AP2M1, AP2S1, AP3B1,
AP3D1, AP3M1, AP3S1, AP3S2, AP4B1, AP4E1, AP4M1, AP4S1, AP5M1, AP5S1, AP5Z1, APAF1, APBA3, APBB2, APBB3, APC, APEH, APEX1, APEX2, APH1A, API5, APIP, APLF, APLP2, APMAP,
APOM, APOO, APOOL, APPBP2, APPL2, APRT, APTX, AQP1, AQP11, AQR, ARAP1, ARB2A, AREL1, ARF3, ARF4, ARF6, ARFGAP1, ARFGAP2, ARFGEF1, ARFGEF2, ARFIP1, ARFIP2, ARFRP1, ARGLU1, ARHGAP1,
ARHGAP11A, ARHGAP11B, ARHGAP12, ARHGAP19, ARHGAP24, ARHGAP26, ARHGAP36, ARHGAP42, ARHGAP44, ARHGAP5, ARHGDIA, ARHGEF1, ARHGEF10L, ARHGEF11, ARHGEF12, ARHGEF18, ARHGEF28, ARHGEF33, ARHGEF37, ARHGEF7, ARID1A, ARID3B, ARID4A, ARID4B, ARID5A,
ARIH1, ARIH2, ARIH2OS, ARK2N, ARL1, ARL13B, ARL14EP, ARL16, ARL2, ARL2-SNX15, ARL3, ARL4A, ARL5B, ARL6, ARL6IP1, ARL6IP4, ARL6IP6, ARL8A, ARL8B, ARMC1, ARMC10, ARMC2, ARMC5, ARMC6, ARMC7,
ARMC8, ARMC9, ARMCX3, ARMH3, ARMH4, ARPC1A, ARPC2, ARPC3, ARPC4, ARPC4-TTLL3, ARPC5, ARPC5L, ARPP19, ARRB2, ARRDC4, ARSK, ART3, ARV1, ASAH1, ASAH2B, ASAP1, ASB1, ASB3, ASB6, ASB7,
ASB8, ASCC1, ASCC2, ASCC3, ASDURF, ASF1A, ASF1B, ASGR1, ASH1L, ASH2L, ASMTL, ASNS, ASNSD1, ASPM, ASPNAT, ASPSCR1, ASRGL1, ASTE1, ASTN2, ASXL1, ASXL2, ATAD1, ATAD2, ATAD2B, ATAD3A,
ATAD3B, ATAD5, ATAT1, ATE1, ATF1, ATF2, ATF3, ATF4, ATF5, ATF6, ATF6B, ATF7, ATF7-NPFF, ATG10, ATG101, ATG12, ATG13, ATG14, ATG16L1, ATG16L2, ATG2A, ATG3, ATG4A, ATG4B, ATG4C,
ATG4D, ATG5, ATG7, ATG9A, ATL1, ATL2, ATL3, ATM, ATN1, ATOSB, ATP11A, ATP11C, ATP13A1, ATP13A2, ATP13A4, ATP1A3, ATP1B3, ATP2A1, ATP2A2, ATP2C1, ATP5F1A, ATP5F1B, ATP5F1C, ATP5F1D, ATP5F1E,
ATP5IF1, ATP5MC1, ATP5MC2, ATP5MC3, ATP5ME, ATP5MF, ATP5MF-PTCD1, ATP5MG, ATP5MJ, ATP5MK, ATP5PB, ATP5PD, ATP5PF, ATP5PO, ATP6AP1, ATP6AP1L, ATP6AP2, ATP6V0A1, ATP6V0A2, ATP6V0A4, ATP6V0B, ATP6V0C, ATP6V0D1, ATP6V0E1, ATP6V1A,
ATP6V1B2, ATP6V1C1, ATP6V1D, ATP6V1E1, ATP6V1F, ATP6V1G1, ATP6V1G2, ATP6V1G2-DDX39B, ATP6V1H, ATP7A, ATP7B, ATP8B3, ATP9B, ATPAF1, ATPAF2, ATPSCKMT, ATR, ATRAID, ATRIP, ATRN, ATRX, ATXN10, ATXN1L, ATXN2, ATXN2L,
ATXN3, ATXN7, ATXN7L2, ATXN7L3, ATXN7L3B, AUH, AUNIP, AUP1, AURKA, AURKAIP1, AURKB, AVL9, AXDND1, AXL, AZI2, AZIN1, B2M, B3GALNT2, B3GALT6, B3GAT3, B3GNT4, B4GALNT1, B4GALT3, B4GALT7, B9D1,
B9D2, BABAM1, BABAM2, BACE1, BACE2, BAD, BAG1, BAG4, BAG5, BAG6, BAIAP2L1, BAK1, BANF1, BANP, BAP1, BAP18, BAX, BAZ1A, BAZ1B, BAZ2A, BAZ2B, BBIP1, BBLN, BBOF1, BBS1,
BBS10, BBS12, BBS2, BBS4, BBS5, BBS9, BBX, BCAP29, BCAP31, BCAS2, BCAS3, BCAS4, BCAT2, BCCIP, BCDIN3D, BCKDHA, BCKDK, BCL10, BCL11A, BCL2L1, BCL2L12, BCL2L13, BCL2L2, BCL6, BCL7B,
BCLAF1, BCO2, BCORL1, BCS1L, BDH1, BDH2, BDP1, BECN1, BEND3, BEND6, BEST3, BET1, BET1L, BFAR, BHLHA9, BICD1, BICD2, BICRA, BICRAL, BIN3, BIRC2, BIRC3, BIRC5, BIRC6, BIVM,
BIVM-ERCC5, BKGD, BLCAP, BLM, BLMH, BLOC1S1, BLOC1S2, BLOC1S3, BLOC1S4, BLOC1S5, BLOC1S5-TXNDC5, BLOC1S6, BLTP1, BLTP2, BLVRA, BLZF1, BMAL1, BMF, BMP1, BMP2K, BMS1, BNIP1, BNIP2, BNIP3, BNIP3L,
BNIPL, BOD1, BOD1L1, BOLA1, BOLA3, BOP1, BORA, BORCS6, BORCS7, BORCS7-ASMT, BORCS8, BPGM, BPIFB4, BPNT1, BPNT2, BPTF, BRAF, BRAP, BRCA1, BRCA2, BRCC3, BRD10, BRD3, BRD3OS, BRD7,
BRD8, BRD9, BRF1, BRF2, BRI3, BRI3BP, BRINP2, BRIP1, BRIX1, BRK1, BRME1, BRMS1, BRMS1L, BROX, BRPF1, BRPF3, BRSK1, BSCL2, BSDC1, BSND, BTAF1, BTBD1, BTBD10, BTBD6, BTBD7,
BTBD9, BTD, BTF3, BTF3L4, BTK, BTLA, BTRC, BUB1, BUB1B, BUB3, BUD13, BUD23, BUD31, BYSL, BZW1, C10orf143, C11orf24, C11orf42, C11orf65, C11orf68, C11orf71, C11orf98, C12orf42, C12orf43, C12orf56,
C12orf60, C12orf76, C14orf119, C14orf180, C14orf39, C15orf40, C15orf61, C16orf46, C16orf86, C16orf95, C17orf100, C17orf113, C17orf58, C17orf75, C18orf21, C18orf32, C18orf54, C19orf25, C19orf38, C19orf44, C19orf47, C19orf48P, C19orf53, C19orf81, C1D,
C1GALT1C1, C1orf122, C1orf159, C1orf174, C1orf21, C1orf232, C1orf35, C1orf50, C1orf52, C1orf53, C1orf74, C1QBP, C1RL, C20orf141, C21orf58, C22orf23, C22orf39, C22orf46P, C2CD2L, C2CD3, C2CD5, C2orf15, C2orf42, C2orf68, C2orf69,
C2orf81, C3orf18, C3orf38, C4BPB, C4orf33, C4orf46, C5, C5orf15, C5orf22, C5orf24, C5orf34, C5orf47, C5orf63, C6orf120, C6orf136, C6orf141, C6orf47, C6orf52, C6orf62, C6orf89, C7orf25, C8G, C8orf33, C8orf44, C8orf76,
C8orf82, C9, C9orf152, C9orf40, C9orf43, C9orf72, C9orf78, C9orf85, CA10, CA11, CA13, CAAP1, CAB39, CAB39L, CABIN1, CACHD1, CACNA1A, CACNA2D1, CACNG8, CACTIN, CACUL1, CACYBP, CAD, CAGE1, CALB2,
CALCB, CALCOCO1, CALCOCO2, CALCRL, CALD1, CALM1, CALM2, CALM3, CALR3, CALU, CAMK2D, CAMKK2, CAMKMT, CAMLG, CAMSAP1, CAMSAP2, CAMTA1, CAMTA2, CAND1, CANT1, CANX, CAP1, CAPG, CAPN1, CAPN10,
CAPN14, CAPN15, CAPN2, CAPN3, CAPRIN1, CAPRIN2, CAPS2, CAPZA1, CAPZA2, CAPZB, CARD8, CARF, CARMIL1, CARMIL2, CARNMT1, CARS1, CARS2, CASC3, CASKIN2, CASP10, CASP2, CASP3, CASP8, CASP9, CAST,
CAT, CATIP, CATSPERD, CATSPERG, CBFA2T2, CBLB, CBLL1, CBLN3, CBR4, CBX1, CBX3, CBX4, CBX5, CBY1, CC2D1A, CC2D2A, CC2D2B, CCAR1, CCAR2, CCDC102B, CCDC106, CCDC117, CCDC12, CCDC121, CCDC124,
CCDC125, CCDC126, CCDC127, CCDC13, CCDC134, CCDC137, CCDC138, CCDC14, CCDC142, CCDC146, CCDC148, CCDC15, CCDC150, CCDC152, CCDC157, CCDC159, CCDC163, CCDC167, CCDC171, CCDC174, CCDC18, CCDC191, CCDC22, CCDC25, CCDC28A,
CCDC28A-AS1, CCDC3, CCDC30, CCDC32, CCDC38, CCDC39, CCDC40, CCDC42, CCDC43, CCDC47, CCDC51, CCDC57, CCDC59, CCDC61, CCDC66, CCDC7, CCDC71, CCDC77, CCDC82, CCDC83, CCDC85B, CCDC85C, CCDC86, CCDC87, CCDC88A,
CCDC9, CCDC90B, CCDC91, CCDC92, CCDC93, CCDC97, CCHCR1, CCKBR, CCL23, CCL8, CCNA2, CCNB1, CCNB1IP1, CCNB2, CCNC, CCND1, CCND3, CCNDBP1, CCNE2, CCNG2, CCNH, CCNI, CCNJ, CCNK, CCNL1,
CCNL2, CCNT1, CCNT2, CCNY, CCP110, CCPG1, CCS, CCT2, CCT3, CCT4, CCT5, CCT6A, CCT6B, CCT7, CCT8, CCZ1, CCZ1B, CD163L1, CD164, CD27, CD2AP, CD2BP2, CD300LG, CD320, CD33,
CD46, CD70, CD72, CD79B, CD81, CD8A, CD99, CD99L2, CDADC1, CDAN1, CDC123, CDC14B, CDC16, CDC20, CDC23, CDC25A, CDC25B, CDC25C, CDC26, CDC27, CDC34, CDC37, CDC37L1, CDC40, CDC42,
CDC42BPB, CDC42BPG, CDC42EP2, CDC42SE1, CDC45, CDC50A, CDC5L, CDC6, CDC7, CDC73, CDCA2, CDCA3, CDCA4, CDCA5, CDCA7, CDCA8, CDH23, CDHR3, CDIN1, CDIPT, CDK1, CDK10, CDK11A, CDK11B, CDK12,
CDK13, CDK19, CDK2, CDK2AP2, CDK4, CDK5, CDK5RAP1, CDK5RAP2, CDK5RAP3, CDK7, CDK8, CDK9, CDKAL1, CDKL3, CDKN1B, CDKN2AIP, CDKN2C, CDKN2D, CDNF, CDPF1, CDS2, CEBPA, CEBPZ, CEBPZOS, CELF1,
CELF4, CELSR3, CEMIP, CENATAC, CENPA, CENPBD1P, CENPE, CENPF, CENPH, CENPI, CENPK, CENPL, CENPN, CENPO, CENPP, CENPQ, CENPS, CENPS-CORT, CENPT, CENPU, CENPW, CENPX, CEP104, CEP120, CEP126,
CEP128, CEP131, CEP135, CEP15, CEP152, CEP162, CEP164, CEP170, CEP170B, CEP19, CEP192, CEP20, CEP250, CEP290, CEP295, CEP350, CEP41, CEP43, CEP44, CEP55, CEP57, CEP57L1, CEP63, CEP68, CEP70,
CEP72, CEP76, CEP83, CEP85, CEP89, CEP95, CEP97, CEPT1, CERCAM, CERS5, CERT1, CES2, CES3, CETN2, CETN3, CFAP119, CFAP157, CFAP184, CFAP20, CFAP206, CFAP20DC, CFAP210, CFAP263, CFAP276, CFAP298,
CFAP298-TCP10L, CFAP410, CFAP418, CFAP43, CFAP52, CFAP53, CFAP54, CFAP57, CFAP61, CFAP65, CFAP68, CFAP69, CFAP70, CFAP73, CFAP95, CFAP96, CFAP97, CFAP97D1, CFAP99, CFDP1, CFL1, CFTR, CGGBP1, CGRRF1, CHAC2,
CHAD, CHAF1A, CHAF1B, CHCHD1, CHCHD2, CHCHD3, CHCHD4, CHCHD5, CHCHD6, CHCHD7, CHCT1, CHD1, CHD1L, CHD2, CHD6, CHD8, CHD9, CHEK1, CHEK2, CHERP, CHFR, CHGA, CHIC1, CHIC2, CHID1,
CHKB, CHKB-CPT1B, CHLSN, CHM, CHMP1A, CHMP1B, CHMP2A, CHMP3, CHMP4A, CHMP4B, CHMP4C, CHMP5, CHMP6, CHMP7, CHORDC1, CHP1, CHPF2, CHRAC1, CHRNA9, CHRNB1, CHST12, CHSY1, CHTF18, CHTF8, CHUK,
CHURC1, CHURC1-FNTB, CIAO1, CIAO2A, CIAO2B, CIAO3, CIAPIN1, CIART, CIC, CIDEB, CILK1, CINP, CIP2A, CIPC, CIRBP, CIRSR, CISD2, CISD3, CIT, CIZ1, CKAP2L, CKAP5, CKLF, CKLF-CMTM1, CKS1B,
CKS2, CLASP1, CLASRP, CLBA1, CLCC1, CLCN2, CLCN3, CLCN6, CLCN7, CLDN12, CLDND1, CLEC16A, CLEC2D, CLHC1, CLIC1, CLINT1, CLIP4, CLK1, CLK2, CLK3, CLN3, CLN5, CLN6, CLN8, CLNS1A,
CLP1, CLPB, CLPP, CLPTM1, CLPTM1L, CLPX, CLSPN, CLSTN2, CLSTN3, CLTA, CLTB, CLTC, CLUH, CMAS, CMC1, CMC2, CMC4, CMSS1, CMTR1, CMTR2, CNBD2, CNBP, CNEP1R1, CNGA4, CNIH1,
CNIH3, CNIH4, CNNM2, CNNM3, CNOT1, CNOT10, CNOT11, CNOT12, CNOT2, CNOT3, CNOT4, CNOT6, CNOT7, CNOT8, CNOT9, CNP, CNPPD1, CNPY2, CNPY3, CNPY4, CNST, CNTD1, CNTN2, CNTNAP2, CNTRL,
CNTROB, COA1, COA3, COA4, COA5, COA6, COA7, COA8, COASY, COBLL1, COG1, COG2, COG3, COG4, COG5, COG6, COG7, COG8, COIL, COL16A1, COL17A1, COL1A1, COL20A1, COL22A1, COL28A1,
COL5A1, COMMD1, COMMD10, COMMD2, COMMD3, COMMD3-BMI1, COMMD4, COMMD5, COMMD7, COMMD9, COMT, COP1, COPA, COPB1, COPB2, COPE, COPG1, COPRS, COPS2, COPS3, COPS4, COPS5, COPS6, COPS7A, COPS7B,
COPS8, COPS9, COPZ1, COQ10A, COQ10B, COQ2, COQ3, COQ4, COQ5, COQ6, COQ7, COQ8B, COQ9, CORO1A, CORO2A, CORO2B, CORO6, CORO7, COTL1, COX10, COX11, COX14, COX15, COX16, COX17,
COX18, COX19, COX20, COX4I1, COX5A, COX5B, COX6A1, COX6B1, COX6C, COX7A2, COX7A2L, COX7B, COX7C, COX8A, COXFA4, CPA2, CPAMD8, CPAP, CPD, CPE, CPEB1, CPEB2, CPEB3, CPEB4, CPLANE2,
CPNE1, CPNE3, CPOX, CPS1, CPSF1, CPSF2, CPSF3, CPSF4, CPSF7, CPTP, CRABP2, CRADD, CRAMP1, CRAT, CRBN, CRCP, CREB3, CREB3L2, CREB3L4, CREB5, CREBL2, CREBRF, CREBZF, CREG2, CRELD1,
CRELD2, CREM, CRIP3, CRIPAK, CRIPT, CRISPLD1, CRK, CRKL, CRLF3, CRLS1, CRNKL1, CROT, CRPPA, CRTC2, CRTC3, CRY1, CRY2, CRYAB, CRYBG2, CRYGS, CRYZ, CRYZL1, CS, CSAD, CSDE1,
CSE1L, CSF2RA, CSGALNACT2, CSHL1, CSKMT, CSMD1, CSMD3, CSNK1A1, CSNK1D, CSNK1E, CSNK1G1, CSNK1G2, CSNK1G3, CSNK2A1, CSNK2A2, CSNK2B, CSPG5, CSPP1, CSRNP2, CSRP1, CST3, CST9L, CSTB, CSTF1, CSTF2,
CSTF2T, CSTF3, CSTPP1, CTC1, CTCF, CTDNEP1, CTDP1, CTDSP1, CTDSP2, CTDSPL2, CTH, CTIF, CTLA4, CTNNA1, CTNNA2, CTNNBL1, CTNND1, CTNND2, CTNS, CTPS2, CTR9, CTSA, CTSC, CTSD, CTSF,
CTSZ, CTTN, CTTNBP2, CTU1, CTU2, CTXN2, CUEDC2, CUL2, CUL4A, CUL5, CUL7, CUL9, CUTA, CUTC, CUX2, CWC15, CWC22, CWC25, CWC27, CWF19L1, CWF19L2, CXCL2, CXCL3, CXorf58, CXXC1,
CXXC5, CYB561, CYB561A3, CYB561D1, CYB561D2, CYB5B, CYB5D1, CYB5D2, CYB5R4, CYB5R5, CYBA, CYBC1, CYC1, CYCS, CYLD, CYP1B1, CYP20A1, CYP27C1, CYP2C9, CYP39A1, CYP46A1, CYP4V2, CYP51A1, CYREN, CYRIB,
CYSRT1, CYTH1, CYTH2, CZIB, DAAM1, DAB2IP, DAD1, DAGLB, DALRD3, DAP3, DARS2, DAXX, DAZAP1, DAZAP2, DBF4, DBF4B, DBI, DBN1, DBNDD1, DBNL, DBR1, DBT, DCAF1, DCAF11, DCAF12,
DCAF13, DCAF15, DCAF16, DCAF17, DCAF5, DCAF6, DCAF7, DCAF8, DCAKD, DCBLD2, DCDC2, DCHS2, DCLK2, DCLRE1A, DCLRE1B, DCLRE1C, DCP1A, DCP1B, DCPH1, DCPS, DCTN1, DCTN2, DCTN3, DCTN4, DCTN5,
DCTN6, DCTPP1, DCUN1D1, DCUN1D2, DCUN1D3, DCUN1D4, DCUN1D5, DDA1, DDAH2, DDB1, DDB2, DDHD2, DDI2, DDIAS, DDOST, DDR1, DDRGK1, DDX1, DDX10, DDX11, DDX18, DDX19A, DDX19B, DDX21, DDX23,
DDX24, DDX25, DDX27, DDX28, DDX31, DDX39A, DDX39B, DDX3X, DDX41, DDX42, DDX46, DDX47, DDX49, DDX5, DDX50, DDX51, DDX52, DDX54, DDX55, DDX56, DDX59, DDX6, DEAF1, DECR1, DECR2,
DEDD, DEDD2, DEF6, DEF8, DEK, DELE1, DEMA1, DENND1A, DENND2B, DENND4B, DENND6A, DENND6B, DENR, DEPDC1B, DEPDC4, DEPDC5, DEPTOR, DERL1, DERL2, DERPC, DESI1, DESI2, DET1, DEXI, DFFA,
DFFB, DGAT1, DGCR2, DGCR6L, DGCR8, DGKA, DGKE, DGKQ, DGLUCY, DGUOK, DHCR7, DHDDS, DHFR, DHFR2, DHODH, DHPS, DHRS1, DHRS12, DHRS3, DHRS7B, DHTKD1, DHX15, DHX16, DHX29, DHX30,
DHX32, DHX33, DHX34, DHX35, DHX36, DHX37, DHX38, DHX40, DHX57, DHX8, DHX9, DIABLO, DIAPH1, DIAPH3, DICER1, DIDO1, DIMT1, DIO1, DIP2A, DIP2B, DIS3, DIS3L2, DISP1, DISP2, DIXDC1,
DLAT, DLD, DLG2, DLG4, DLG5, DLGAP5, DLL1, DLST, DLX4, DMAC2, DMAC2L, DMAP1, DMGDH, DMKN, DMPK, DMRT2, DMTF1, DMWD, DMXL1, DMXL2, DNA2, DNAAF1, DNAAF10, DNAAF11, DNAAF19,
DNAAF4, DNAAF5, DNAAF8, DNAAF9, DNAH1, DNAH17, DNAH2, DNAH3, DNAH6, DNAH7, DNAI4, DNAI7, DNAJA1, DNAJA2, DNAJA3, DNAJA4, DNAJB11, DNAJB12, DNAJB13, DNAJB14, DNAJB2, DNAJB4, DNAJB6, DNAJB9, DNAJC10,
DNAJC11, DNAJC12, DNAJC13, DNAJC14, DNAJC16, DNAJC17, DNAJC18, DNAJC19, DNAJC2, DNAJC21, DNAJC24, DNAJC25, DNAJC25-GNG10, DNAJC27, DNAJC28, DNAJC30, DNAJC5, DNAJC7, DNAJC8, DNAL1, DNAL4, DNASE1, DNLZ, DNM1, DNM1L,
DNM2, DNMBP, DNMT1, DNMT3B, DNPEP, DNPH1, DNTTIP1, DNTTIP2, DOC2A, DOCK4, DOCK9, DOHH, DOLK, DOLPP1, DOP1A, DORIP1, DOT1L, DPAGT1, DPCD, DPF1, DPF2, DPF3, DPH1, DPH2, DPH3,
DPH5, DPH6, DPH7, DPM1, DPM2, DPM3, DPP10, DPP3, DPP7, DPP8, DPP9, DPY19L1, DPY19L3, DPY19L4, DPY30, DPYSL2, DPYSL5, DQX1, DR1, DRAM2, DRAP1, DRC3, DRC4, DRC7, DRC9,
DRD2, DRG1, DRG2, DROSHA, DSCC1, DSE, DSN1, DSP, DST, DSTYK, DTD1, DTL, DTNB, DTWD1, DTWD2, DTX3, DTYMK, DUS1L, DUS2, DUS3L, DUS4L, DUSP11, DUSP12, DUSP13B, DUSP19,
DUSP3, DUSP5, DUSP6, DUT, DVL1, DVL2, DVL3, DXO, DYM, DYNC1I2, DYNC1LI2, DYNC2I1, DYNC2I2, DYNC2LI1, DYNLL1, DYNLRB1, DYNLRB2, DYNLT1, DYNLT2, DYNLT2B, DYRK1B, DYRK2, DYRK4, DZANK1, DZIP3,
E2F1, E2F2, E2F4, E2F5, E2F6, E4F1, EAF1, EAF2, EAPP, EARS2, EBAG9, EBI3, EBNA1BP2, ECD, ECE2, ECH1, ECHDC1, ECHDC2, ECI1, ECM2, ECSIT, ECT2, EDC3, EDC4, EDEM2,
EDEM3, EDF1, EDN1, EDRF1, EEA1, EED, EEF1AKMT2, EEF1AKMT3, EEF1AKMT4, EEF1AKMT4-ECE2, EEF1B2, EEF1D, EEF1E1, EEF1E1-BLOC1S5, EEF1G, EEF2, EEF2KMT, EEFSEC, EFCAB10, EFCAB11, EFCAB12, EFCAB14, EFCAB5, EFCAB6, EFCAB7,
EFHB, EFHC1, EFHD1, EFL1, EFNA3, EFNA4, EFR3A, EFTUD2, EGLN2, EGR1, EHD3, EHHADH, EHMT1, EHMT2, EI24, EID1, EID2B, EIF1, EIF1AD, EIF1B, EIF2A, EIF2AK1, EIF2AK3, EIF2AK4, EIF2B1,
EIF2B2, EIF2B3, EIF2B4, EIF2B5, EIF2D, EIF2S1, EIF2S2, EIF2S3, EIF3A, EIF3B, EIF3D, EIF3E, EIF3F, EIF3G, EIF3H, EIF3I, EIF3J, EIF3K, EIF3L, EIF3M, EIF4A1, EIF4A2, EIF4A3, EIF4B, EIF4E,
EIF4E2, EIF4ENIF1, EIF4G1, EIF4G2, EIF4H, EIF5, EIF5A, EIF5B, EIF6, EIPR1, ELAC1, ELAC2, ELAVL1, ELF1, ELF2, ELF3, ELK1, ELK3, ELK4, ELL, ELMO2, ELMO3, ELMOD2, ELMOD3, ELOA,
ELOB, ELOC, ELOF1, ELOVL1, ELOVL4, ELOVL5, ELP1, ELP2, ELP3, ELP4, ELP5, ELP6, EMC1, EMC10, EMC2, EMC3, EMC4, EMC6, EMC7, EMC8, EMD, EME1, EME2, EMG1, EML1,
EML2, EML6, EMSY, ENDOG, ENDOV, ENGASE, ENKD1, ENO1, ENO2, ENO3, ENO4, ENOSF1, ENOX2, ENPP3, ENPP4, ENPP5, ENPP6, ENSA, ENTPD5, ENTPD6, ENTPD7, ENTR1, ENTREP3, ENY2, EOGT,
EOLA1, EOLA2, EP400, EP400P1, EPB41L4B, EPC2, EPCAM, EPG5, EPHA7, EPHB3, EPHB4, EPHX3, EPM2AIP1, EPN1, EPN2, EPRS1, EPS8, ERAL1, ERBB2, ERBB3, ERBIN, ERC1, ERCC1, ERCC2, ERCC3,
ERCC4, ERCC5, ERCC6L2, ERCC8, ERF, ERFE, ERG28, ERGIC2, ERGIC3, ERH, ERI1, ERI2, ERI3, ERICH6, ERLEC1, ERLIN1, ERLIN2, ERMARD, ERN1, ERO1B, ERP29, ERP44, ERV3-1, ERVK3-1, ESCO1,
ESCO2, ESF1, ESPL1, ESR2, ESRRA, ESRRB, ESS2, ESYT1, ETAA1, ETF1, ETFA, ETFBKMT, ETFDH, ETFRF1, ETNK1, ETNK2, ETS1, ETV1, ETV3, ETV5, EVI5, EVI5L, EWSR1, EXD1, EXD2,
EXD3, EXO1, EXO5, EXOC1, EXOC2, EXOC3, EXOC3L1, EXOC4, EXOC5, EXOC6B, EXOC7, EXOC8, EXOG, EXOSC1, EXOSC10, EXOSC2, EXOSC3, EXOSC4, EXOSC5, EXOSC6, EXOSC7, EXOSC8, EXOSC9, EXT1, EXT2,
EXTL2, EXTL3, EYA3, EZH2, F10, F11R, F12, F8, FAABTP, FAAH, FAAP100, FAAP20, FAAP24, FADD, FADS1, FADS2, FAF1, FAF2, FAHD1, FAHD2A, FAIM, FAM110B, FAM111A, FAM111B, FAM114A2,
FAM117A, FAM117B, FAM120AOS, FAM120B, FAM133B, FAM135A, FAM13A, FAM149B1, FAM156A, FAM161A, FAM161B, FAM162A, FAM168A, FAM168B, FAM169A, FAM174A, FAM174B, FAM174C, FAM177A1, FAM182B, FAM185A, FAM187A, FAM193A, FAM193B, FAM204A,
FAM216A, FAM218A, FAM219B, FAM220A, FAM222A, FAM222B, FAM227A, FAM227B, FAM228B, FAM229B, FAM234A, FAM234B, FAM24B, FAM32A, FAM43A, FAM47E, FAM53C, FAM76B, FAM78A, FAM78B, FAM81A, FAM86C1P, FAM89B, FAM91A1, FAN1,
FANCA, FANCB, FANCC, FANCD2, FANCG, FANCI, FANCM, FANK1, FAR1, FARS2, FARSA, FARSB, FASN, FASTK, FASTKD1, FASTKD2, FASTKD3, FASTKD4, FASTKD5, FAT1, FAU, FBF1, FBH1, FBN2, FBN3,
FBRS, FBXL12, FBXL13, FBXL14, FBXL17, FBXL18, FBXL19, FBXL2, FBXL20, FBXL5, FBXL6, FBXL7, FBXL8, FBXL9P, FBXO15, FBXO16, FBXO17, FBXO21, FBXO22, FBXO24, FBXO25, FBXO28, FBXO3, FBXO30, FBXO31,
FBXO33, FBXO34, FBXO36, FBXO38, FBXO4, FBXO42, FBXO43, FBXO45, FBXO46, FBXO48, FBXO7, FBXO8, FBXO9, FBXW11, FBXW2, FBXW5, FBXW7, FBXW8, FBXW9, FCF1, FCHSD2, FCSK, FDFT1, FDPS, FDX2,
FDXACB1, FDXR, FEM1A, FEM1B, FEN1, FER, FERMT2, FERRY3, FGD4, FGD6, FGF18, FGF19, FGFR1, FGFR1OP2, FH, FHIP1B, FHIT, FHL3, FIBP, FICD, FIG4, FIGNL1, FIMP1, FIP1L1, FIRRM,
FIS1, FITM2, FIZ1, FKBP10, FKBP15, FKBP1A, FKBP2, FKBP3, FKBP8, FKBP9, FKBPL, FKRP, FKTN, FLAD1, FLCN, FLII, FLNB, FLT3LG, FLVCR1, FLVCR2, FLYWCH1, FLYWCH2, FMC1, FMNL1, FMNL2,
FMO4, FMO5, FN3K, FN3KRP, FNBP1, FNBP4, FNDC3A, FNDC3B, FNDC8, FNIP1, FNTA, FNTB, FOLR3, FOXA1, FOXA3, FOXC1, FOXF1, FOXH1, FOXJ2, FOXJ3, FOXK2, FOXM1, FOXO4, FOXRED1, FOXRED2,
FPGS, FRA10AC1, FRAT1, FRAT2, FRG1, FRMD8, FRS2, FRS3, FRY, FSAF1, FSD1, FSIP1, FST, FTCDNL1, FTH1, FTO, FTSJ1, FTSJ3, FUBP1, FUBP3, FUCA2, FUNDC2, FUT8, FUZ, FXR1,
FXYD6, FYCO1, FYRD1, FYTTD1, FZD7, FZR1, G2E3, G3BP2, G6PC3, G6PD, GAA, GABARAP, GABARAPL2, GABPA, GABPB1, GABPB2, GABRR3, GAD1, GADD45GIP1, GAGE13, GAK, GALC, GALE, GALK1, GALK2,
GALM, GALNS, GALNT10, GALNT14, GALNT4, GALNT7, GALT, GAN, GANAB, GANC, GAPDH, GAPVD1, GAR1, GARIN5A, GARIN5B, GARS1, GART, GAS2, GAS2L3, GASK1A, GATA5, GATAD1, GATAD2B, GATB, GATC,
GATD1, GATD3B, GATM, GBA1, GBA2, GBF1, GCA, GCAT, GCC1, GCC2, GCDH, GCFC2, GCN1, GCNT2, GCSAML, GDAP1, GDAP2, GDE1, GDF5, GDF9, GDI1, GDI2, GDPD1, GDPGP1, GEMIN2,
GEMIN4, GEMIN5, GEMIN6, GEMIN7, GEMIN8, GEN1, GET1, GET3, GET4, GFER, GFI1B, GFM1, GFM2, GFOD2, GFUS, GGA1, GGA2, GGA3, GGCT, GGCX, GGH, GGNBP2, GGPS1, GGT1, GH1,
GHDC, GHITM, GHRL, GID4, GID8, GIN1, GINM1, GINS1, GINS2, GINS3, GINS4, GIPC1, GIPC2, GIT1, GIT2, GK5, GLA, GLB1, GLB1L, GLCE, GLDC, GLE1, GLG1, GLI1, GLI3,
GLI4, GLIPR1L2, GLIPR2, GLMN, GLMP, GLO1, GLOD4, GLRX3, GLRX5, GLS2, GLT8D1, GLT8D2, GLTP, GLUD1, GLYCTK, GLYR1, GMCL1, GMEB1, GMEB2, GMFB, GMNN, GMPPA, GMPPB, GMPR2, GNA12,
GNA14, GNA15, GNAI1, GNAI2, GNAI3, GNAS, GNB1, GNB1L, GNB2, GNB5, GNE, GNG3, GNL1, GNL2, GNL3, GNL3L, GNMT, GNPAT, GNPDA1, GNPDA2, GNPTG, GNS, GOLGA1, GOLGA2, GOLGA3,
GOLGA4, GOLGA5, GOLGA7, GOLGA7B, GOLGB1, GOLIM4, GOLM2, GOLPH3, GOLPH3L, GOLT1A, GOLT1B, GON4L, GON7, GOPC, GORAB, GORASP1, GORASP2, GOSR1, GOSR2, GOT1, GOT2, GPAA1, GPALPP1, GPAM, GPANK1,
GPAT4, GPATCH11, GPATCH2, GPATCH2L, GPATCH3, GPATCH4, GPATCH8, GPBP1, GPBP1L1, GPD1L, GPHN, GPHRA, GPHRB, GPKOW, GPLD1, GPN1, GPN2, GPN3, GPR107, GPR108, GPR137, GPR137B, GPR137C, GPR150, GPR155,
GPR160, GPR173, GPR180, GPR19, GPR27, GPR37, GPR62, GPRASP3, GPRC5A, GPRC5B, GPRC5C, GPRIN1, GPS1, GPS2, GPSM3, GPT2, GPX8, GRAMD2B, GRB2, GRHL1, GRIN2A, GRIP1, GRIP2, GRIPAP1, GRK4,
GRK5, GRK6, GRN, GRP, GRPEL1, GRPEL2, GRSF1, GRWD1, GSAP, GSE1, GSK3A, GSK3B, GSKIP, GSPT1, GSR, GSTCD, GSTO2, GSTZ1, GTF2A1, GTF2A2, GTF2B, GTF2E1, GTF2F1, GTF2F2, GTF2H1
